Organism: Rattus norvegicus
Source: miEAA, GO Annotations indirect mature

microRNAs (1):
rno-miR-145-5p

microRNA set: negative regulation of membrane potential (GO:0045837)
